Organism: Homo sapiens
Source: Enrichr library Azimuth 2023
Set type: marker genes of a cell type
Resource: https://azimuth.hubmapconsortium.org/

Genes (9):
- C11orf97 (chromosome 11 open reading frame 97)
- C12orf75 (chromosome 12 open reading frame 75)
- CD24 (CD24 molecule)
- CFAP90 (cilia and flagella associated protein 90)
- FAM229B (family with sequence similarity 229 member B)
- GSTA1 (glutathione S-transferase alpha 1)
- RP11-295M3.4
- RP11-356K23.1
- TMEM231 (transmembrane protein 231)

Set: Lung V2 (HLCA)-ann Level 3-Multiciliated Lineage
